PMC10238468-12276 2023 984 MOESM1 ESM.pdf-1-MYC MYC
Homo sapiens, Enrichr library Rummagene transcription factors

Study: PMC10238468
Set type: gene sets mined from supplementary tables of open-access papers
Resource: https://rummagene.com/

Genes (40):
KDM5A, SETD2, ZNF703, KIT, ERCC4, BCORL1, ZNF217, SDHA, NOTCH2, NSD3, DOT1L, MUTYH, NFE2L2, MERTK, RAD21, MTOR, EPHB4, TSC2, PDCD1LG2, GNAS, NTRK3, ERBB4, TET2, KDR, FANCC,
FANCG, MSH3, FANCA, MTAP, CARD11, TSC1, SPEN, LTK, ERBB2, FGF10, PTEN, KMT2A, GRM3, HRAS, PTPRO
